Organism: Homo sapiens
Source: miEAA, miRTarBase mature

microRNAs (1):
hsa-miR-26b-5p

microRNA set: TMSB15A
